SPLEEN VOLUME
Homo sapiens, Enrichr library GWAS Catalog 2025

Set type: genes mapped to variants associated with a trait
Resource: https://www.ebi.ac.uk/gwas

Genes (36):
ITPK1, HBS1L, ASCC2, ELF1, SH2B3, SMIM29, ARHGAP42, CCDC12, IRF2BP2, ATF1, BAK1, ALDH8A1, RPH3A, CASP8, ADCY5, VSTM4, TJP1, CDKN2B, MYO9B, OR2C3, IRS1, TERT, L3MBTL3, S1PR3, EGF,
SCNN1A, HIC1, TNFSF13B, PLEKHA6, PPARG, CDKN2A, MAFB, TRAFD1, OR10Z1, MAPKAPK5, KIF1C
